Organism: Homo sapiens
Source: Rat Genome Database disease ontology annotations
Evidence codes: IAGP association of genotype and phenotype

Genes annotated directly (1):
- SPATA22 (spermatogenesis associated 22): IAGP from ClinVar; IAGP from OMIM

Disease: spermatogenic failure 96
A spermatogenic failure characterized by male infertility due to nonobstructive azoospermia with reduced numbers of spermatocytes and no spermatids seen in testicular tissue, resulting from apparent arrest of spermatogenesis at the zygotene stage, that has material basis in homozygous mutation in the SPATA22 gene on chromosome 17p13.
Identifier: DOID:0070725
Synonyms: SPGF96
Parent terms: is a autosomal recessive disease; is a spermatogenic failure
